Gene list: spindle assembly checkpoint (GO:0071173)
Organism: Caenorhabditis elegans
Source: WormEnrichr library GO Biological Process AutoRIF
Set type: genes linked to the term through PubMed papers that mention both

Genes (23):
- him-10 (Kinetochore protein Nuf2 homolog)
- cccp-1 (CARD domain-containing protein)
- lid-1 (AB hydrolase-1 domain-containing protein;Abhydrolase domain-containing protein lid-1)
- hal-3 (uncharacterized protein)
- cdk-1 (Cyclin-dependent kinase 1)
- mel-28 (Protein mel-28)
- dog-1 (Helicase ATP-binding domain-containing protein)
- bub-1 (Mitotic checkpoint serine/threonine-protein kinase bub-1)
- san-1 (BUB1 N-terminal domain-containing protein)
- daf-18 (Phosphatidylinositol 3,4,5-trisphosphate 3-phosphatase and dual-specificity protein phosphatase daf-18)
- mdf-2 (HORMA domain-containing protein;Mitotic spindle assembly checkpoint protein MAD2A)
- air-2 (Aurora/IPL1-related protein kinase 2)
- emb-30 (Abnormal embryogenesis protein 30)
- czw-1 (Centromere/kinetochore protein zw10 homolog)
- hcp-3 (Histone H3-like centromeric protein hcp-3)
- ify-1 (Securin-like protein)
- fzy-1 (WD repeat-containing protein fzy-1)
- dhc-1 (Dynein heavy chain, cytoplasmic)
- npp-15 (Nuclear pore complex protein 15)
- mat-3 (Cell division cycle protein 23 homolog)
- such-1 (Suppressor of spindle checkpoint defect 1)
- cyb-3 (G2/mitotic-specific cyclin-B3)
- mdf-1 (uncharacterized protein)
